negative regulation of translational frameshifting
Caenorhabditis elegans, Gene Ontology annotations

Any process that stops, prevents or reduces the frequency, rate or extent of translational frameshifting.

Identifier: GO:2001125
Parent terms: is a negative regulation of translational elongation; is a regulation of translational frameshifting
Regulates: negatively regulates translational frameshifting
Aspect: biological process
Evidence codes: IBA biological aspect of ancestor

Genes annotated directly (1):
- rack-1 (Small ribosomal subunit protein RACK1): involved in, IBA
